Disease: inflammatory bowel disease 1
Species: Mus musculus
Database: Rat Genome Database disease ontology annotations
Description: An inflammatory bowel disease that has material basis in mutations in the NOD2 gene on chromosome 16q12.1.
Identifier: DOID:0110892
Synonyms: IBD1
Parent terms: is a monogenic disease; is a inflammatory bowel disease
Evidence codes: IAGP association of genotype and phenotype; ISO sequence orthology

Genes annotated directly (4):
- Prkcq (protein kinase C, theta): ISO from ClinVar PMID:25741868
- Nod2 (nucleotide-binding oligomerization domain containing 2): IAGP from MouseDO; ISO from ClinVar PMID:11385576
- Hspa1l (heat shock protein 1-like): ISO from ClinVar PMID:28126021
- Ercc2 (excision repair cross-complementing rodent repair deficiency, complementation group 2): ISO from ClinVar PMID:18510924
